Organism: Schizosaccharomyces pombe
Source: Gene Ontology annotations
Aspect: biological process
Evidence codes: IBA biological aspect of ancestor; IMP mutant phenotype

Genes annotated directly (1):
- utp24 (rRNA endonuclease Utp24): involved in, IMP PMID:29641590; IBA

Genes annotated directly: involved in, IBA (4):
- nop9 (RNA-binding protein Nop9)
- noc4 (Mak21 family protein)
- esf2 (U3 snoRNP-associated protein Esf2)
- utp13 (U3 snoRNP-associated protein Utp13)

GO term: endonucleolytic cleavage to generate mature 5'-end of SSU-rRNA from (SSU-rRNA, 5.8S rRNA, LSU-rRNA)
Endonucleolytic cleavage between the 5'-External Transcribed Spacer (5'-ETS) and the 5' end of the SSU-rRNA of a tricistronic rRNA transcript that contains the Small Subunit (SSU) rRNA, the 5.8S rRNA, and the Large Subunit (LSU) rRNA in that order from 5' to 3' along the primary transcript, to produce the mature end of the SSU-rRNA.
Identifier: GO:0000472
Parent terms: is a endonucleolytic cleavage of tricistronic rRNA transcript (SSU-rRNA, 5.8S rRNA, LSU-rRNA); is a rRNA 5'-end processing; part of maturation of SSU-rRNA from tricistronic rRNA transcript (SSU-rRNA, 5.8S rRNA, LSU-rRNA)
